GO term: cytoplasm to vacuole targeting by the NVT pathway
Species: Nakaseomyces glabratus CBS 138
Database: Gene Ontology annotations
Description: A pathway targeting soluble cytosolic proteins to the vacuole lumen. It uses a selective autophagy receptor protein Nbr1, which is an ortholog of mammalian NBR1, and is remotely related to S. cerevisiae Cvt pathway receptor protein Atg19. Similar to the Cvt pathway, the cargos transported by this pathway are hydrolases, which presumably contribute to the hydrolytic activities in the vacuole lumen. Different from the Cvt pathway, this pathway does not require the macroautophagy machinery, but instead relies on the ESCRT machinery for cargo sequestration. This pathway is observed in the fission yeast S. pombe.
Identifier: GO:0120113
Synonyms: protein localization by the Nbr1-mediated vacuolar targeting pathway
Parent terms: is a protein targeting to vacuole
Aspect: biological process
Evidence codes: IEA electronic annotation

Genes annotated directly: acts upstream of or within, IEA (5):
CAGL0E06226g, CAGL0G01430g, CAGL0G08063g, RSP5, VPS27
